# abnormal skeletal muscle cell glucose uptake

Organism: Mus musculus
Source: Mouse Genome Informatics, Mammalian Phenotype annotations of single-gene genotypes

anomaly in the ability of any skeletal muscle cells to take in glucose

Genes whose perturbation gives this phenotype (2):
- Slc27a1 (solute carrier family 27 (fatty acid transporter), member 1): Slc27a1<tm1Jkk>/Slc27a1<tm1Jkk> PMID:14991074
- Tlr4 (toll-like receptor 4): Tlr4<Lps-d>/Tlr4<Lps-d> PMID:17519423

Further genes annotated to more specific terms (32):
- Kcna3 (potassium voltage-gated channel, shaker-related subfamily, member 3)
- Slc2a4 (solute carrier family 2 (facilitated glucose transporter), member 4)
- Cbl (Cbl proto-oncogene)
- Ceacam2 (CEA cell adhesion molecule 2)
- Cebpb (CCAAT/enhancer binding protein beta)
- Lipe (lipase E, hormone sensitive type)
- Slc13a5 (solute carrier family 13 (sodium-dependent citrate transporter), member 5)
- Prkaa1 (protein kinase, AMP-activated, alpha 1 catalytic subunit)
- C2cd5 (C2 calcium-dependent domain containing 5)
- Enho (energy homeostasis associated)
- Ppp1r3a (protein phosphatase 1, regulatory subunit 3A)
- Ins2 (insulin II)
- Cd36 (CD36 molecule)
- Cpt1c (carnitine palmitoyltransferase 1c)
- Pik3r1 (phosphoinositide-3-kinase regulatory subunit 1)
- Arfgef3 (ARFGEF family member 3)
- Cebpa (CCAAT/enhancer binding protein alpha)
- Txnip (thioredoxin interacting protein)
- Prkab2 (protein kinase, AMP-activated, beta 2 non-catalytic subunit)
- Abcc9 (ATP-binding cassette, sub-family C member 9)
- Ppp1r3c (protein phosphatase 1, regulatory subunit 3C)
- Abhd6 (abhydrolase domain containing 6)
- Prkca (protein kinase C, alpha)
- Pparg (peroxisome proliferator activated receptor gamma)
- Col5a3 (collagen, type V, alpha 3)
- Tbc1d4 (TBC1 domain family, member 4)
- Inpp5k (inositol polyphosphate 5-phosphatase K)
- Ank2 (ankyrin 2, brain)
- Foxk2 (forkhead box K2)
- Rtn2 (reticulon 2 (Z-band associated protein))
- Prkaa2 (protein kinase, AMP-activated, alpha 2 catalytic subunit)
- Akt2 (Akt serine/threonine kinase 2)

Identifier: MP:0031617
Parent terms: is a abnormal muscle cell glucose uptake
Child terms with annotated genes: decreased skeletal muscle cell glucose uptake (22); increased skeletal muscle cell glucose uptake (12)
